gga-miR-425-5p
Gallus gallus, miRDB v6.0

Method: targets predicted by MirTarget, scored from 50 to 100; a score above 80 is most likely real

Predicted targets, score 80 to 90 (29):
- PCSK2 (proprotein convertase subtilisin/kexin type 2)
- PCMT1 (protein-L-isoaspartate (D-aspartate) O-methyltransferase)
- LARP4B (La ribonucleoprotein domain family member 4B)
- BNIP2 (BCL2 interacting protein 2)
- PDCD10 (programmed cell death 10)
- MTFR2 (mitochondrial fission regulator 2)
- UPK3BL (uroplakin 3B-like)
- NFKBIA (NFKB inhibitor alpha)
- DDX43 (DEAD-box helicase 43)
- NETO1 (neuropilin and tolloid like 1)
- DGKD (diacylglycerol kinase delta)
- RABGAP1 (RAB GTPase activating protein 1)
- IFFO2 (intermediate filament family orphan 2)
- NOX3 (NADPH oxidase 3)
- AMPH (amphiphysin)
- POSTN (periostin)
- WWC3 (WWC family member 3)
- FAM124A (family with sequence similarity 124 member A)
- C2orf69 (C2orf69 homolog)
- SLC22A15L (solute carrier family 22 member 15-like)
- PLCG2 (phospholipase C gamma 2)
- NCAM2 (neural cell adhesion molecule 2)
- SYNCRIP (synaptotagmin binding cytoplasmic RNA interacting protein)
- RERG (RAS like estrogen regulated growth inhibitor)
- TMEM67 (transmembrane protein 67)
- SLC6A1 (solute carrier family 6 member 1)
- CREM (cAMP responsive element modulator)
- HNRNPAB (heterogeneous nuclear ribonucleoprotein A/B)
- CUL4B (cullin 4B)

Predicted targets, score 90 to 100 (7):
- AFF4 (AF4/FMR2 family member 4)
- HIC2 (hypermethylated in cancer 2)
- LOC107049580 (bolA-like protein 1)
- ESM1 (endothelial cell specific molecule 1)
- DAW1 (dynein assembly factor with WD repeats 1)
- GLIS3 (GLIS family zinc finger 3)
- PPP4R3A (protein phosphatase 4 regulatory subunit 3A)

Transcript models since retired from RefSeq, score 80 or more (21):
- XM_004935648
- XM_004935649
- XM_004941832
- XM_015279006
- XM_015281411
- XM_015282141
- XM_015282433
- XM_015282905
- XM_015283516
- XM_015283517
- XM_015284116
- XM_015284239
- XM_015284620
- XM_015284621
- XM_015284622
- XM_015284623
- XM_015289608
- XM_015292067
- XM_015293746
- XM_015294063
- XM_414166
